# triacylglycerol degradation

Organism: Mus musculus
Source: MouseCyc, ConsensusPathDB

Genes (15):
Abhd12 Cel Dagla Daglb Lipc Lipe Lipf Lipg Lipk Lipo3 Mgll Pnliprp1 Pnliprp2 Pnpla2 Pnpla3
